Gene list: serine family amino acid biosynthetic process
Species: Homo sapiens
Database: Harmonizome dataset GO Biological Process Annotations
Description: The chemical reactions and pathways resulting in the formation of amino acids of the serine family, comprising cysteine, glycine, homoserine, selenocysteine and serine. (Gene Ontology, GO_0009070)
Link: http://amigo.geneontology.org/amigo/term/GO:0009070
Set type: biological process
Association: gene-biological process associations from curated gene annotations
Measurement: association by literature curation

Genes (13):
AGXT, AGXT2, CTH, DHFR, DHFR2, GGT1, PHGDH, PSAT1, PSPH, SEPHS2, SHMT1, SHMT2, SRR
